Structure: Pcd10 neuroblast
Species: Drosophila melanogaster
Database: Alliance of Genome Resources curated wild-type expression
Description: Neuroblast 10 of the central dorsal protocerebrum.
Identifier: FBbt:00005880
Parent terms: is a dorsal central protocerebral neuroblast

Genes expressed here (1):
- tll (tailless): (embryonic stage 11, in situ reporter) PMID:12835380
